nuclear type mitochondrial complex I deficiency 13
Rattus norvegicus, Rat Genome Database disease ontology annotations

A nuclear type mitochondrial complex I deficiency that has material basis in homozygous or compound heterozygous mutation in the NDUFA2 gene on chromosome 5q31.3.

Identifier: DOID:0112076
Synonyms: MC1DN13; NDUFA2-related condition
Parent terms: is a autosomal recessive disease; is a nuclear type mitochondrial complex I deficiency
Evidence codes: ISO sequence orthology

Genes annotated directly (1):
- Ndufa2 (NADH:ubiquinone oxidoreductase subunit A2): ISO from OMIM
